Gene set: NCIH1666
Species: Homo sapiens
Database: Harmonizome dataset DepMap CRISPR Gene Dependency
Description: Lung Adenocarcinoma cell line (Cancer Dependency Map)
Link: https://depmap.org/portal/cell_line/ACH-000448
Set type: cell line
Association: gene-cell line associations by sensitivity of cell line to gene knockdown
Measurement: relative cell proliferation

Genes (193):
NR3C1, FOS, PMP2, DUOXA1, ANKAR, TRIM21, C2orf66, MGA, SLC25A52, RNF14, PIGR, OR2Y1, CRTC2, KRT18, TCP11, DLGAP4, GALM, HTR3D, F10, PCDHGC4, UNC13C, XAGE2, CTDSP1, PPP1R1C, ARGFX,
TMEM14B, NAA40, AKAP19, RFTN2, ST3GAL2, TP63, OR1K1, RNF25, ANKRD46, BARHL2, ATP1B2, ZCCHC17, RAD54L, RFFL, NIF3L1, PSME3, C1orf198, PSMC3IP, C3orf18, BAHD1, SENP2, KCTD19, RGL3, ILDR2, GCM1,
MPZL2, AP5S1, KLHL10, STON1, TFPT, H3-5, CDH1, VIP, ZBTB12, KRTAP19-3, EPC1, SEMA3G, JHY, ITK, ZNF837, FMO1, CLHC1, ZNF706, ASPHD2, CDCA3, FADD, HEATR9, ARAP1, KLHL12, TSC1,
FSIP2, ROCK1, NEK6, IGF2BP2, TRPA1, C7orf25, ZNF396, RAB42, TAGAP, NEU2, FBXL5, AOX1, PDE11A, ITGA3, APC, ACP3, IL21R, GARIN3, SLIT3, RTP5, PTGES3, CRYGC, RD3, HAAO, FAF1,
PRR30, EGFR, CPQ, OR13F1, BPIFA3, ENOPH1, CYP4F11, OR2T29, KRT76, CREB1, DTWD1, CAND2, JUNB, SHD, SYT9, SGO2, B3GNT5, IKBIP, OR2L5, OR9K2, MS4A8, STRADB, SGPP1, NSRP1, ZDHHC1,
SYNCRIP, CHST9, DHX57, UBB, NLRP13, PNLIPRP1, OR2T5, SSX7, GPAT2, DNAJC19, TSSK3, CDC25B, GNB3, LRRC61, GTPBP1, THEM5, TMPRSS12, PPP2R5E, GSG1L, DHX34, POM121, IL12RB2, BPNT1, OXER1, IFNGR2,
GPIHBP1, FDFT1, MCFD2, C1QTNF3, IRS2, OR7C1, ITPRIPL1, CNOT2, APOF, GATM, CHKA, RAB11FIP3, CABLES1, VCPIP1, RETNLB, TAF13, RND1, PIP, OR2T35, DRC1, MEIS3, CBY3, RNF148, NEK1, ZNF253,
HDC, RHOC, CFAP36, NMBR, KCNJ6, WDPCP, PON2, SLC35F1, MFF, OR6C68, GJB6, KCNV1, CEP250, NPEPPS, TEX36, CBX1, TSC2, KRT19
